Organism: Homo sapiens
Source: Harmonizome dataset Sanger Dependency Map Cancer Cell Line Proteomics
Set type: cell line
Association: gene-cell line associations by differential expression of genes across cell lines
Measurement: protein expression by mass spectrometry

Higher abundance (99):
MRPS35, ALDH4A1, COQ7, CLYBL, MCCC2, ACAD10, NFS1, HSD17B4, ANXA4, LYRM7, PAG1, POU6F2, HSPD1, SMIM20, NDUFAF2, TSC22D1, PTCD3, UQCRB, SUCLG1, MRPS6, COQ9, TIMM10, TST, KIAA0319L, ATP1A1,
CHDH, COX5B, TOP1, MRPS26, EFCAB14, PUS1, MRPS31, PCCB, CDH17, MCCC1, COX4I1, SNX33, HSPA9, FASTKD5, MRPS28, LACTB2, COX6C, PRKAR2A, GLRX5, RNF213, AKAP1, ALG5, MDH2, PRTFDC1, PCCA,
CHCHD7, MLEC, NECTIN3, UQCC2, GMDS, TXN, ACSS1, WARS2, HIBCH, FBXL19, ALDH2, LBR, ACADS, AGMAT, EPHX2, ATP4A, THEM6, PGAM5, TBC1D4, MRPS22, OSBP2, UCHL3, GSS, COX5A, REL,
SUCLA2, PDHA1, STK24, HSPE1, COQ3, TKFC, PDHX, MGME1, VWA8, TFAM, MKKS, REEP6, ACY1, PLCB3, OTC, MIPEP, CES2, ALDH1B1, SLC12A2, PDHB, DDAH1, FAM162A, KGD4, DPYD

Lower abundance (100):
PAF1, ID1, IGFBP5, ARVCF, NRBF2, ZNF609, GIT2, ANLN, RBPMS, XPO7, ELAVL2, HSBP1, PFN2, EZH2, MIR3179-1, CUL4B, AAK1, ATG5, MUC2, IGSF3, TTK, DBN1, INTS3, LOC105369971, LIN28B,
AP2A1, CHD1, DHX57, FAM20C, QRSL1, NAAA, DNLZ, LOC105378759, CDK4, MYH10, DUT, SLN, FSCN1, BTNL8, TBK1, WDFY4, ASAP1, PYGL, PPP6C, GNAQ, METTL16, TMEM97, SRMS, SYK, TOR1A,
BOD1L1, SMARCA1, HIPK2, PCSK6, MECP2, MYO1F, NFX1, NIPSNAP3A, CDC73, SNTB2, PRRC2B, CHGA, CUL2, DESI1, MTND2P3, SMCHD1, SLC25A46, FMR1, KIR2DS3, OCRL, CEP170, FGFRL1, ACY3, PPP4R1, CEP131,
HSPA13, RBPJ, PANK4, MCMBP, PISD, LOC101927523, TOR1B, NUDT3, PRKACA, MAP3K20, GINS2, SH3KBP1, FLNA, UNC119, CNOT6L, PPP3CA, PNRC1, MTR, OXCT1, AIDA, PLXNA1, MYOF, FNDC3B, DICER1, APOL2

Gene list: SW1463
Link: https://cellmodelpassports.sanger.ac.uk/passports/SIDM00834
